# hydroxyisourate hydrolase activity

Organism: Gallus gallus
Source: Gene Ontology annotations
Aspect: molecular function
Evidence codes: IEA electronic annotation

Catalysis of the reaction: 5-hydroxyisourate + H2O = 5-hydroxy-2-oxo-4-ureido-2,5-dihydro-1H-imidazole-5-carboxylate + H+.

Genes annotated directly (1):
- URAH (5-hydroxyisourate hydrolase): enables, IEA

Identifier: GO:0033971
Parent terms: is a hydrolase activity, acting on carbon-nitrogen (but not peptide) bonds, in cyclic amides
